Organism: Homo sapiens
Source: Enrichr
Each entry lists genes read from a pathway figure of a published paper.

## PMC4134348 F1
Genes: TH, IRF3, TIRAP, IRAK4, TNF, TLR4

## PMC4893201 F1
Genes: IDH1, NAMPT, IDH2, SIRT6, MMUT, SIRT1

## PMC4134798 F1
Genes: CXCL12, CXCR4, IGF1, VCAM1, CCN2, LPA

## PMC4136196 F5
Genes: HNRNPK, PRDX5, PHB1, AHNAK, TRAP1, PABPC1, PTMS, PPIB

## PMC4136471 F2
Genes: BCR, CXCL12, CD40, SYK, CXCR4, BTK, MSC, CD44

## PMC4137134 F1
Genes: TGFB1, SMAD3, POLDIP2, SMAD4, NOX4, SMAD7, CCN2, SMAD6

## PMC4137413 F2
Genes: BMPR2, SMAD5, SMAD4, SMAD1, CAV1, EIF2AK4, KCNK3

## PMC4141507 F1
Genes: STXBP2, RAB27A, PRF1, AP3B1, LYST, STX11

## PMC4141691 F5
Genes: GHR, RPS6KB2, PTEN, RICTOR, MTOR

## PMC4142049 F3
Genes: AR, RICTOR, SIRT1, MTOR, C2

## PMC4104069 F2
Genes: MYD88, RELA, IRF3, IRAK1, TLR4, TLR3

## PMC2953915 F7
Genes: AIP, E2F2, ARNT, AHRR, AHR

## PMC4143103 F2
Genes: SMAD3, SKI, SMAD2, SMAD4, TGFBR1, TGFBR2

## PMC3562715 F2
Genes: CARD11, MYD88, CD79B, CD79A, CD40, IRF4, BCL6

## PMC4145234 F1
Genes: ZEB1, PTEN, TWIST1, MTOR, EZH2

## PMC4145387 F2
Genes: MMP7, CDH1, RAC1, TNF, EGFR, CD44, CDC42

## PMC4146704 F6
Genes: LYN, CD74, SYK, GAB2, MIF, NFATC1, CD44

## PMC4147234 F1
Genes: TPH1, ARG1, HDC, MTOR, BCAT1, FOXP3

## PMC4147234 F2
Genes: RHEB, ILK, CD28, TSC1, RICTOR, FOXP3, IL2

## PMC4147239 F1
Genes: IRS1, RHEB, PTEN, TSC2, TSC1

## PMC4147692 F1
Genes: APAF1, BAD, FAS, BAX, ATM, PTEN, BID, ATR

## PMC4147692 F3
Genes: CD4, CXCR4, BAX, CDK1, MTOR

## PMC4147769 F1
Genes: CASP8, CASP9, CASP3, FADD, BID

## PMC2657106 F1
Genes: WEE1, APC, PLK1, ATM, CDK1, MYT1, ATR

## PMC4148087 F3
Genes: PTEN, CIC, CD24, IGF1R, CD44

## PMC2176131 F7
Genes: SMAD3, SMAD2, EGF, TGFB3, SMAD7, EGFR

## PMC7917047 F5
Genes: APP, CASP9, BAX, CASP3, CRYAB

## PMC4148637 F1
Genes: RHEB, BNIP3, TSC2, FOXO3, ATG12

## PMC5935233 F3
Genes: RECQL4, BLM, WRN, BRCA1, BRCA2, PALB2, RAD50

## PMC4149467 F6
Genes: MUC2, DLL1, LCT, ATOH1, FABP1

## PMC8007978 F2
Genes: PFKFB3, ASS1, PFKL, ARG1, IDH2, HK1, HIF1A, PDC

## PMC4149909 F2
Genes: AR, PLN, RYR2, GRK2, CAD, BAD

## PMC4150259 F1
Genes: EGF, PTEN, KRAS, PDK1, MTOR, EGFR

## PMC4150834 F2
Genes: GRK2, NRAS, MC1R, GRK6, MITF, ARRB2

## PMC5643010 F2
Genes: TGFB1, SMAD3, SMAD2, SMAD4, SMAD7

## PMC4151534 F2
Genes: MYD88, IL1R2, TRAF6, IRAK1, IRAK4

## PMC4151823 F9
Genes: WWOX, SMAD3, SMAD4, SMURF2, SMURF1, NEDD4L, SMAD7, RUNX2

## PMC4152115 F5
Genes: BMPR2, SMAD5, BMP2, SMAD1, RUNX2

## PMC4152244 F1
Genes: STK11, BNIP3, TSC2, TSC1, PDK1, HIF1A, MTOR

## PMC2747760 F1
Genes: STAT1, IRS1, IRS2, STAT3, PTEN, GRB2, TYR


Collection: PFOCR Pathways 2023
